Cell type: Faps, Skeletal muscle
Species: Mus musculus
Database: singleCellBase
Papers: High-Dimensional Single-Cell Cartography Reveals Novel Skeletal Muscle-Resident Cell Populations | Single-nucleus RNA-seq and FISH identify coordinated transcriptional activity in mammalian myofibers
Tissue: Skeletal muscle

Markers, PMID 30922843 (2):
Cd34, Pdgfra

Markers, PMID 33037211 (2):
Abca8a, Plxbpc2
